Gene set: dna damage response, signal transduction by p53 class mediator
Species: Homo sapiens
Database: Harmonizome dataset GO Biological Process Annotations
Description: A cascade of processes induced by the cell cycle regulator phosphoprotein p53, or an equivalent protein, in response to the detection of DNA damage. (Gene Ontology, GO_0030330)
Link: http://amigo.geneontology.org/amigo/term/GO:0030330
Set type: biological process
Association: gene-biological process associations from curated gene annotations
Measurement: association by literature curation

Genes (87):
ATM, ATRX, BATF, BCL3, BRCA1, BRCA2, CASP2, CDK2, CDKN1A, CDKN1B, COP1, CRADD, E2F7, FOXM1, FOXO3, GML, GTSE1, HIPK2, ING4, KAT5, MDM2, MDM4, MIF, MUC1, MYO6,
NBN, NDRG1, PAXIP1, PIDD1, PML, PSMA1, PSMA2, PSMA3, PSMA4, PSMA5, PSMA6, PSMA7, PSMA8, PSMB1, PSMB10, PSMB11, PSMB2, PSMB3, PSMB4, PSMB5, PSMB6, PSMB7, PSMB8, PSMB9, PSMC1,
PSMC2, PSMC3, PSMC4, PSMC5, PSMC6, PSMD1, PSMD10, PSMD11, PSMD12, PSMD13, PSMD14, PSMD2, PSMD3, PSMD4, PSMD5, PSMD6, PSMD7, PSMD8, PSMD9, PSME1, PSME2, PSME3, PSME4, PSMF1, RPS27A,
RPS6KA6, SOX4, SP100, TFAP4, TP53, TP63, TP73, TRIAP1, UBA52, UBB, UBC, USP10
